MAD2L2
Homo sapiens, miEAA, miRTarBase mature

microRNAs (3):
hsa-miR-1229-3p, hsa-miR-124-3p, hsa-miR-187-3p
